CTSF
Homo sapiens, Harmonizome dataset Pathway Commons Protein-Protein Interactions

cathepsin F. Cathepsins are papain family cysteine proteinases that represent a major component of the lysosomal proteolytic system. Cathepsins generally contain a signal sequence, followed by a propeptide and then a catalytically active mature region. The very long (251 amino acid residues) proregion of the cathepsin F precursor contains a C-terminal domain similar to the pro-segment of cathepsin L-like enzymes, a 50-residue flexible linker peptide, and an N-terminal domain predicted to adopt a cystatin-like fold. The cathepsin F proregion is unique within the papain family cysteine proteases in that it contains this additional N-terminal segment predicted to share structural similarities with cysteine protease inhibitors of the cystatin superfamily. This cystatin-like domain contains some of the elements known to be important for inhibitory activity. CTSF encodes a predicted protein of 484 amino acids which contains a 19 residue signal peptide. Cathepsin F contains five potential N-glycosylation sites, and it may be targeted to the endosomal/lysosomal compartment via the mannose 6-phosphate receptor pathway. The cathepsin F gene is ubiquitously expressed, and it maps to chromosome 11q13, close to the gene encoding cathepsin W. [provided by RefSeq, Jul 2008] (NCBI Entrez Gene Database, 8722)

Link: http://www.ncbi.nlm.nih.gov/gene/8722
Set type: interacting protein
Association: protein-protein associations from low-throughput or high-throughput protein-protein interaction data
Measurement: association by data aggregation

Genes (12):
- CD74 (CD74 molecule)
- HLA-DPA1 (major histocompatibility complex, class II, DP alpha 1)
- HLA-DPB1 (major histocompatibility complex, class II, DP beta 1)
- HLA-DQA1 (major histocompatibility complex, class II, DQ alpha 1)
- HLA-DQA2 (major histocompatibility complex, class II, DQ alpha 2)
- HLA-DQB1 (major histocompatibility complex, class II, DQ beta 1)
- HLA-DQB2 (major histocompatibility complex, class II, DQ beta 2)
- HLA-DRA (major histocompatibility complex, class II, DR alpha)
- HLA-DRB1 (major histocompatibility complex, class II, DR beta 1)
- HLA-DRB3 (major histocompatibility complex, class II, DR beta 3)
- HLA-DRB4 (major histocompatibility complex, class II, DR beta 4)
- HLA-DRB5 (major histocompatibility complex, class II, DR beta 5)
